GO term: cadmium ion binding
Species: Homo sapiens
Database: Gene Ontology annotations
Description: Binding to a cadmium ion (Cd).
Identifier: GO:0046870
Synonyms: cadmium binding; Cd ion binding
Parent terms: is a transition metal ion binding
Aspect: molecular function
Evidence codes: IBA biological aspect of ancestor; IDA direct assay; ISS sequence or structural similarity; NAS non-traceable author statement

Genes annotated directly (5):
- MT3 (metallothionein 3): enables, IDA PMID:16601975; IDA PMID:17712581; IDA PMID:18157556
- PRM2 (protamine 2): enables, IDA PMID:2243113
- NOS1 (nitric oxide synthase 1): enables, ISS
- NOS3 (nitric oxide synthase 3): enables, NAS PMID:7488039
- SLC11A2 (solute carrier family 11 member 2): enables, IDA PMID:25326704; IBA
